Organism: Homo sapiens
Source: Harmonizome dataset GO Biological Process Annotations 2025
Set type: biological process
Association: gene-biological process associations from curated gene annotations
Measurement: association by literature curation

Genes (19):
APPL2, B2M, CCL11, DYNLT1, ELAPOR2, HOOK3, IL1B, IL6, NOTCH1, PAX6, PCM1, REST, ROBO2, SLIT3, SORL1, TLR2, TNF, WNT3A, WNT7A

Gene set: negative regulation of nervous system development
Any process that stops, prevents, or reduces the frequency, rate or extent of nervous system development, the origin and formation of nervous tissue. (Gene Ontology, GO_0051961)
Link: http://amigo.geneontology.org/amigo/term/GO:0051961
